mmu-miR-290-3p
Mus musculus, RegNetwork

Targets (327):
Arhgap26, Mat2b, Atp6v0d2, Ap4b1, Epb41l5, Ptpn1, Ube2z, Gigyf1, Ago1, Mbnl1, Lats2, Igf2r, Marchf6, Zfp91, Cd274, Trim7, Kmt2a, Sema4g, Sertad2, Lamp2, Hnrnpul1, Fbxo46, Odz2, Rps6ka5, Timd4,
Faah, Skida1, Sncb, Chst2, Ssu2, Wdr59, Tnrc6c, C1galt1, Arhgap24, Col24a1, Tnrc6b, Spcs2, Il25, Scml2, Fat2, Csnk1g1, Trpc5, Mtmr4, Tpp2, Rbm39, Ehd3, Efnb3, Sos1, Fmr1, Psg28,
Lin52, Suv39h1, Rapgef2, Atp1b1, Thbs1, Lbp, Rprd2, Ccng2, Eif3f, Abcc5, Zfp367, Coro7, Fam168a, Kcnd2, Ywhah, Myl6b, Shisa2, Dgke, Trp63, Zfp384, Fam120c, Alyref, Ing4, Rrm2, Eda,
Pten, Mllt3, C2cd3, Bcl11b, Adgrl2, Tox3, Frzb, Csmd1, Sostdc1, Defb42, Pafah1b2, Nbea, Ryk, Kalrn, Mtf1, Iqcj, Trappc8, Esrp1, Tbp, Nipal1, Akna, Sin3a, Ttc39a, Mylk, Zfp148,
Nol4l, Rad54l2, Apoa4, Eif2s2, Rnf121, Hp1bp3, Mtrr, Fbxo21, Syncrip, Zfp326, Nr2f2, Cep152, Tada2a, Neurog1, Arl4c, Wac, Zfp385a, Reln, Myrf, Arhgef5, Bcor, Tpx2, Rbm33, Inpp1, Tnmd,
Sp1, Fam220a, Nipsnap1, Limk2, Itprid2, Slc44a5, Meox2, Arhgef28, Ccnt2, Phf12, Ddx3x, Rspo3, Bnip2, Slc8a2, Opcml, Zfp553, Zbtb4, Arhgef15, Crispld1, Atxn10, Bend7, Washc4, Itgav, Ranbp2, Eif5a2,
Stk38l, Dyrk4, Egr2, Zfp866, Slc24a3, Kif3b, Il24, Ppp2r2a, Arhgef12, Popdc2, Celf2, Ptgfrn, Ddhd2, Lima1, Dynlt2b, Pcdh20, Creb1, Zfp800, Ank2, Wif1, Ppara, Tesk2, Dnajb5, Igsf1, Mboat2,
Zbtb18, Dll1, Btbd7, Arvcf, Myoz2, Il12b, Pak5, Zcchc2, Nanos1, Igsf9, Kdm1b, Ctdspl2, Tex261, Qki, Zbtb41, Ctsf, C87414, Zfhx4, Eif5b, Pdcd1, Dpysl5, Xrn1, Rad18, Mef2a, Phc2,
Cep63, Setdb1, Furin, Oaz2, Pter, Mkrn1, Nt5dc2, Ugp2, Clock, Mmd, Ubr5, Septin6, BC018507, Rft1, Sip1, Uba2, Fancl, Plcb3, Spata2, Irf1, Capn13, Ash1l, Ahcy, Rab5b, Fkrp,
Ube3c, Ralgapb, Ppp1r9a, Gpr6, Mrps6, Fam229b, Pcsk5, Yif1a, Gphb5, Cnga2, Rora, Pdgfd, Ark2n, Cacnb3, Psg22, Igsf10, St8sia2, Mark2, Rlim, Plagl2, Abhd2, Glg1, Uevld, Gm9934, Arih1,
Arid4b, Tubb5, Gpc5, Mospd1, Eeig1, Rad21, Ptprg, Sec11a, Pafah1b1, Sike1, Xpo1, Grxcr2, Mob1b, S1pr1, Stbd1, Ahnak, Cxcr4, Lmo4, Ptprd, Ttc39b, Tnfrsf21, Tapt1, Ccdc14, Fgd1, C80913,
Slc22a4, Pcp2, Ndn, Dcun1d3, Dazap2, Flvcr1, Vps26a, Tsr2, Nr1h4, Syne1, Wnk3, Hlx, Kctd1, Bicd2, Prickle3, A530013C23Rik, C87436, Epha7, Bola3, Cenpf, Spin4, Rc3h2, Pikfyve, Foxj3, Zbtb7a,
Ptp4a2, Phf1, Sys1, Sparcl1, Tm9sf3, Tbc1d30, Fam53c, Sp3, Pcyt1b, Hif1a, Rtn4, Hexa, Cadm1, Dkk1, Ssr2, Ddx17, Gorasp2, Arid4a, Vwc2, Qdpr, Oga, Elovl3, Kat6a, Srpk2, Rbl2,
Cbx5, Nr1h2
